Terrabacter sp. DBF63: curated Gene Ontology annotations
Source: UniProt-GOA
Evidence codes: EXP inferred from experiment; IDA direct assay

3,4-dihydroxyphthalate decarboxylase activity (molecular function, GO:0047556)
- phtC (3,4-dihydroxyphthalate decarboxylase): enables, EXP PMID:12658514

NAD binding (molecular function, GO:0051287)
- flnB (Fluoren-9-ol dehydrogenase): enables, IDA PMID:15317800

fluoren-9-ol dehydrogenase activity (molecular function, GO:0018461)
- flnB: enables, IDA PMID:15317800

fluorene catabolic process (biological process, GO:0019429)
- flnB: involved in, IDA PMID:15317800
